microRNA set: Zfp994
Species: Mus musculus
Database: miEAA, miRTarBase mature

microRNAs (15):
mmu-miR-205-5p, mmu-miR-669e-5p, mmu-miR-431-5p, mmu-miR-221-3p, mmu-miR-669o-3p, mmu-miR-1894-5p, mmu-miR-669a-3-3p, mmu-miR-669a-3p, mmu-miR-222-3p, mmu-miR-1928, mmu-miR-712-5p, mmu-miR-1936, mmu-miR-692, mmu-miR-207, mmu-miR-574-5p
